# catenin-TCF7L2 complex

Organism: Sus scrofa
Source: Gene Ontology annotations
Aspect: cellular component
Evidence codes: IBA biological aspect of ancestor

A protein complex that contains a catenin and TCF7L2 (TCF4), binds to the TCF DNA motif within a promoter element, and is involved in the regulation of WNT target gene transcription.

Genes annotated directly (1):
- TCF7L2 (transcription factor 7 like 2): part of, IBA

Further genes annotated to more specific terms (2):
JUP, CTNNB1

Identifier: GO:0071664
Synonyms: catenin-TCF4 complex
Parent terms: is a nuclear protein-containing complex
Child terms with annotated genes: beta-catenin-TCF7L2 complex (2); gamma-catenin-TCF7L2 complex (1)
